Phenotype: Episodic ataxia
Species: Homo sapiens
Database: Human Phenotype Ontology gene annotations
Description: Periodic spells of incoordination and imbalance, that is, episodes of ataxia typically lasting from 10 minutes to several hours or days.
Identifier: HP:0002131
Synonyms: Intermittent cerebellar ataxia; Paroxysmal ataxia
Parent terms: is a Ataxia

Genes with this phenotype in their diseases (36):
- ARX (aristaless related homeobox): Early infantile developmental and epileptic encephalopathy (ORPHA:1934, occasional)
- ATP1A2 (ATPase Na+/K+ transporting subunit alpha 2): migraine, familial hemiplegic, 2 (OMIM:602481)
- ATP1A3 (ATPase Na+/K+ transporting subunit alpha 3): cerebellar ataxia-areflexia-pes cavus-optic atrophy-sensorineural hearing loss syndrome (OMIM:601338, 10/10)
- CACNA1A (calcium voltage-gated channel subunit alpha1 A): episodic ataxia type 2 (OMIM:108500)
- CACNA1E (calcium voltage-gated channel subunit alpha1 E): Early infantile developmental and epileptic encephalopathy (ORPHA:1934, occasional)
- CACNB4 (calcium voltage-gated channel auxiliary subunit beta 4): episodic ataxia type 5 (OMIM:613855); epilepsy, idiopathic generalized, susceptibility to, 9 (OMIM:607682, 2/11)
- CASK (calcium/calmodulin dependent serine protein kinase): Early infantile developmental and epileptic encephalopathy (ORPHA:1934, occasional)
- CDKL5 (cyclin dependent kinase like 5): Early infantile developmental and epileptic encephalopathy (ORPHA:1934, occasional)
- DAGLA (diacylglycerol lipase alpha): benign paroxysmal tonic upgaze of childhood with ataxia (OMIM:168885, 5/9)
- DMXL2 (Dmx like 2): Early infantile developmental and epileptic encephalopathy (ORPHA:1934, occasional)
- EEFSEC (eukaryotic elongation factor, selenocysteine-tRNA specific): neurodevelopmental disorder with progressive spasticity and brain abnormalities (OMIM:621102, 1/1)
- GNAO1 (G protein subunit alpha o1): Early infantile developmental and epileptic encephalopathy (ORPHA:1934, occasional)
- GRIN1 (glutamate ionotropic receptor NMDA type subunit 1): Early infantile developmental and epileptic encephalopathy (ORPHA:1934, occasional)
- GRM7 (glutamate metabotropic receptor 7): Early infantile developmental and epileptic encephalopathy (ORPHA:1934, occasional)
- KCNA1 (potassium voltage-gated channel subfamily A member 1): episodic ataxia type 1 (OMIM:160120); Early infantile developmental and epileptic encephalopathy (ORPHA:1934, occasional)
- KCNQ2 (potassium voltage-gated channel subfamily Q member 2): Self-limited neonatal/infantile epilepsy (ORPHA:140927, occasional)
- LGI1 (leucine rich glioma inactivated 1): Early infantile developmental and epileptic encephalopathy (ORPHA:1934, occasional)
- NEUROD2 (neuronal differentiation 2): Early infantile developmental and epileptic encephalopathy (ORPHA:1934, occasional)
- NFIX (nuclear factor I X): Malan overgrowth syndrome (ORPHA:420179, occasional)
- OTC (ornithine transcarbamylase): ornithine carbamoyltransferase deficiency (OMIM:311250)
- PDHA1 (pyruvate dehydrogenase E1 subunit alpha 1): pyruvate dehydrogenase E1-alpha deficiency (OMIM:312170)
- PIGP (phosphatidylinositol glycan anchor biosynthesis class P): Early infantile developmental and epileptic encephalopathy (ORPHA:1934, occasional)
- PIGQ (phosphatidylinositol glycan anchor biosynthesis class Q): Early infantile developmental and epileptic encephalopathy (ORPHA:1934, occasional)
- PNKP (polynucleotide kinase 3'-phosphatase): Early infantile developmental and epileptic encephalopathy (ORPHA:1934, occasional)
- RHOBTB2 (Rho related BTB domain containing 2): Early infantile developmental and epileptic encephalopathy (ORPHA:1934, occasional)
- RNU6ATAC (RNA, U6atac small nuclear): Mendez-Johnson immunoneurologic syndrome (OMIM:621585, 1/1)
- SCN1B (sodium voltage-gated channel beta subunit 1): Early infantile developmental and epileptic encephalopathy (ORPHA:1934, occasional)
- SCN2A (sodium voltage-gated channel alpha subunit 2): episodic ataxia, type 9 (OMIM:618924, 1/1); Self-limited neonatal/infantile epilepsy (ORPHA:140927, occasional); Early infantile developmental and epileptic encephalopathy (ORPHA:1934, occasional)
- SIK1 (salt inducible kinase 1): Early infantile developmental and epileptic encephalopathy (ORPHA:1934, occasional)
- SLC1A3 (solute carrier family 1 member 3): episodic ataxia type 6 (OMIM:612656, 1/1)
- SLC25A22 (solute carrier family 25 member 22): Early infantile developmental and epileptic encephalopathy (ORPHA:1934, occasional)
- SLC2A1 (solute carrier family 2 member 1): dystonia 9 (OMIM:601042); Paroxysmal dystonic choreathetosis with episodic ataxia and spasticity (ORPHA:53583, frequent)
- SLC32A1 (solute carrier family 32 member 1): Early infantile developmental and epileptic encephalopathy (ORPHA:1934, occasional)
- SLC6A19 (solute carrier family 6 member 19): Hartnup disease (OMIM:234500)
- TPK1 (thiamin pyrophosphokinase 1): childhood encephalopathy due to thiamine pyrophosphokinase deficiency (OMIM:614458, 2/5)
- TRIM8 (tripartite motif containing 8): Early infantile developmental and epileptic encephalopathy (ORPHA:1934, occasional)
